brain small vessel disease
Homo sapiens, DISEASES (Jensen lab), knowledge channel; confidence from 1 to 5

A brain disease characterized by abnormalities in the small blood vessels in the brain.

Identifier: DOID:0112313
Synonyms: brain small vessel diseases; BSVD; cerebral microangiopathies; cerebral microangiopathy; cerebral small vessel disease; cerebral small vessel diseases
Parent terms: is a cerebrovascular disease
Child terms with annotated genes: CST3-related cerebral amyloid angiopathy (13); brain small vessel disease 1 (1); Fabry disease (1); MELAS syndrome (7)

Genes annotated directly (1):
- COL4A1 (collagen type IV alpha 1 chain): confidence 5, MedlinePlus

Further genes annotated to more specific terms (21):
AGRN APCS APOE APP CLU CST3 GLA GPC1 HSPG2 ITM2B MT-ND1 MT-ND4 MT-ND5 MT-ND6 MT-TH MT-TL1 MT-TV SDC1 SDC2 SDC3 SERPINA3
